# Adult T Acute Lymphoblastic Leukemia

Organism: Homo sapiens
Source: Harmonizome dataset DisGeNET Gene-Disease Associations
Set type: disease
Association: gene-disease associations curated from genetic association studies
Measurement: genetic association by data aggregation from genome-wide association and other genetic association studies

Genes (98):
ABCB1, ABL1, AFDN, AKT1, ARSA, ASRGL1, ATF7IP, ATN1, BAALC, BCL2, BCR, CALM1, CALM2, CALM3, CCL25, CCND2, CCR9, CD33, CD34, CD47, CD59, CD7, CDK4, CDKN2A, CDKN2B,
CNOT3, CNTN2, CSF2, CTNNB1, CYLD, DLL1, DLL4, DNMT3A, DUSP1, EZH2, FBXW7, FCER2, FLT3, FOXO3, HES1, IDH2, IFNG, IGFBP7, IL2, IL3RA, IL7R, IRX3, JAK1, JAK3, KHDRBS1,
KIT, KMT2A, KRT7, LMO1, LYL1, MEF2C, MKNK1, MLLT10, MME, MTOR, MYC, NFATC3, NOTCH1, NOTCH3, NRAS, NUP214, NUP98, PAX5, PDGFRA, PICALM, PIK3CA, PIK3CB, PIK3CD, PIK3CG, PLK1,
POGLUT1, PRDM16, PSMB6, PTEN, RAP1GDS1, RPL10, RPL5, RUNX1, SCLY, SET, SHQ1, SNAP91, SOAT1, STAT3, TAL1, THBS1, TLX1, TLX3, TP53, TSN, WNT5A, YY1, ZEB2

Link: https://www.disgenet.org/browser/0/1/0/C0279592
